Organism: Homo sapiens
Source: DIANA-TarBase v9

Targets supported by Luciferase Reporter Assay (4):
VIM, SNAI2, YAP1, CD151

Targets supported by Luciferase Reporter Assay, Western Blot, qPCR (1):
SLC4A2

Targets supported by PAR-CLIP (66):
NECAP2, ZBTB7B, CDKN1A, CDCA2, CAMSAP1, ZDBF2, FRMD5, HMCN1, FLOT2, TXNRD1, PTBP3, CDK13, AFF4, AGO2, MROH2A, ARID1A, PCNA, PHAF1, YTHDF3, ABL1, NEK5, QSER1, CRIPTO, LRRC58, DLL1,
ZNF292, SRP9, TNRC6B, MMD, CREBZF, ABHD14B, BBIP1, RPAP1, XPO7, ABHD2, RBM12, BAG6, TSPAN14, SERPINE1, PIKFYVE, ZNF559, DYNC1LI1, G3BP1, BBX, RNF128, MIS12, CDK19, CD164, MARCHF10, RNF139,
XPO4, DDI2, RFX7, CMTM4, STK38, UBE2D2, IRF2BP2, GLO1, PRPF40A, NDUFS5, ZFAND6, HIPK3, CCN1, CSNK1G1, HNRNPF, RNF150

Targets supported by Western Blot (1):
KRT19

microRNA: hsa-miR-506-3p
